17456054-Table2
Homo sapiens, Enrichr library GeneSigDB

Study: PMID:17456054
Set type: gene signatures transcribed from tables of published papers
Resource: https://pubmed.ncbi.nlm.nih.gov/22110038/

Genes (9):
- BNIP2 (BCL2 interacting protein 2)
- BTG3 (BTG anti-proliferation factor 3)
- CDC14A (cell division cycle 14A)
- CFLAR (CASP8 and FADD like apoptosis regulator)
- NOTCH2 (notch receptor 2)
- REL (REL proto-oncogene, NF-kB subunit)
- RUNX1 (RUNX family transcription factor 1)
- SNIP1 (Smad nuclear interacting protein 1)
- TNFRSF21 (TNF receptor superfamily member 21)
